# glucose homeostasis (GO:0042593)

Organism: Caenorhabditis elegans
Source: WormEnrichr library GO Biological Process GeneRIF Predicted zscore
Set type: genes predicted for the term from their co-expression with genes already linked to it

Genes (200):
C10G8.4 nas-5 cyp-34A9 Y105C5B.15 pgap-1 ubxn-6 T04G9.7 clec-160 scrm-1 best-15 ttr-5 F23D12.11 col-95 asp-4 clc-25 nmrk-1 E04F6.8 M04D5.3 M01F1.4 T26H5.9 ZK669.3 fat-6 F54D5.3 C10A4.10 B0041.5
Y39H10B.2 spl-3 ZK1320.3 try-14 fat-2 ZK1055.6 fbxa-156 C39D10.7 nhr-76 nte-1 clec-85 Y57G11B.5 fat-5 marc-6 T05E12.3 B0462.5 fbxa-55 C47D12.5 C27B7.9 gst-29 tbh-1 ZK105.1 K06A4.7 cht-3 bath-15
F56H9.2 F13H8.3 F46C3.2 F23F1.6 hum-1 K07A1.13 T22B7.7 F35E12.10 ttr-51 gldi-2 C17G1.2 Y69H2.3 F15B9.6 kgb-2 ZK1290.5 fbxa-188 C08E8.4 hzl-1 ttr-47 fbxa-60 Y6E2A.5 lea-1 F11F1.1 W03D2.6 fat-1
mut-14 ttr-41 W01F3.2 lbp-2 sahd-1 Y9C9A.16 xrep-4 Y105C5A.8 scav-2 cest-25 acp-6 Y6E2A.4 C01B10.9 M02D8.5 cyp-34A8 nceh-1 cyp-25A1 clc-1 F42G2.5 uba-1 aak-1 Y69A2AL.2 hen-1 Y75B8A.28 F25E2.2
lys-7 tre-2 swt-6 D1086.1 strl-1 tbb-6 C06A6.4 ZK418.7 F20E11.17 E04F6.9 rap-1 C54F6.15 ZK909.6 ttr-25 vps-13A tpp-2 perm-2 str-176 nssp-41 fbxa-189 hacd-1 col-101 ttm-2 imp-3 fbxa-26
F25B4.7 D2030.2 fbxa-127 acl-4 acs-19 thn-2 C17H12.2 D1054.10 W01A11.1 F54F7.2 fbxa-54 stdh-1 F54D5.4 sel-1 ZK1037.6 T09F3.2 C44B7.5 dap-1 pfkb-1.1 uda-1 Y32F6A.5 nex-1 C05D12.2 nas-20 R11D1.1
mogs-1 D1086.9 dhs-12 pnk-1 K07A1.6 Y40H7A.10 F47B8.2 brp-1 F02C12.1 fbxa-182 inx-9 frm-10 ugt-41 alh-2 aagr-2 ubc-23 inx-8 clx-1 gpdh-3 C05D2.8 col-181 pqn-92 cyp-34A5 cest-4 fbxa-59
T05A7.1 vit-5 F35D11.3 ppw-1 slfl-5 T06E6.10 cyp-33C7 C01A2.6 F01F1.3 B0403.3 best-20 B0281.3 srlf-7 ddo-3 ttr-2 F54C9.3 Y39A3CL.4 cyld-1 F55B12.10 Y73B6BL.31 D1086.3 ZC239.14 ced-7 nex-3 F37C4.5
